Organism: Homo sapiens
Source: Enrichr library PFOCR Pathways 2023
Set type: genes read from a pathway figure of a published paper
Resource: https://pfocr.wikipathways.org/

Genes (9):
BAX, BMI1, CDH1, CDH2, CDK2, MMP2, MMP9, STAT3, ZEB1

Gene list: PMC6528915 F2
Study: PMC6528915
